protein monoubiquitination
Aspergillus nidulans FGSC A4, Gene Ontology annotations

Addition of a single ubiquitin group to a protein.

Identifier: GO:0006513
Synonyms: protein monoubiquitinylation; protein monoubiquitylation
Parent terms: is a protein ubiquitination
Aspect: biological process
Evidence codes: IBA biological aspect of ancestor; IEA electronic annotation

Genes annotated directly (3):
- ANIA_02961 (HECT-type E3 ubiquitin transferase): involved in, IBA
- ANIA_03039 (RING finger domain protein): involved in, IBA
- uvsH: involved in, IEA
